Organism: Bos taurus
Source: Gene Ontology annotations
Aspect: biological process
Evidence codes: IEA electronic annotation; ISS sequence or structural similarity

Genes annotated directly (1):
- SLC22A1 (solute carrier family 22 member 1): involved in, ISS; IEA

Genes annotated directly: involved in, IEA (4):
SLC19A2, SLC19A3, SLC22A2, SLC47A1

Further genes annotated to more specific terms (2):
SLC25A19, SLC44A4

GO term: thiamine transmembrane transport
The process in which thiamine is transported across a membrane. Thiamine is vitamin B1, a water soluble vitamin present in fresh vegetables and meats, especially liver.
Identifier: GO:0071934
Synonyms: thiamin transmembrane transport; thiamine membrane transport; vitamin B1 transmembrane transport
Parent terms: is a thiamine transport; is a vitamin transmembrane transport; is a azole transmembrane transport; is a pyrimidine-containing compound transmembrane transport
Child terms with annotated genes: thiamine pyrophosphate transmembrane transport (2)
